# gel

Organism: Homo sapiens
Source: Harmonizome dataset GeneRIF Biological Term Annotations
Set type: biological term
Association: gene-biological term associations from literature-supported statements describing functions of genes
Measurement: association by literature curation

Genes (67):
PRMT2, MUC5B, SERPINB4, NRGN, HRH1, ALPL, PARP1, S1PR2, EDN1, IL1A, ARX, LACRT, CXCL10, LRP1, SEPTIN8, VEGFA, MAP2K6, AICDA, AQP4, FGA, WFS1, ITGA2B, ACTA2, NFE2L2, SERPINE1,
GSK3B, ABCA1, ICAM1, TTR, PON1, ZNF219, TF, IDO1, XRCC1, MUS81, TGFB3, SERPINB3, TGFB2, MMP9, SP1, ATP7B, CASP3, SPARC, SBDS, PCK1, RNASE3, ABCD1, NPHS1, SEMG1, VCAM1,
SERPINF1, TGFB1, CPEB3, TNS1, FKBP5, TP53, ACO1, DDR1, DPT, PSMA3, LEP, ETFB, MUC2, SP3, CCL2, APOA1, ARNT
